# regulation of peroxisome size

Organism: Saccharomyces cerevisiae S288C
Source: Gene Ontology annotations
Aspect: biological process
Evidence codes: IDA direct assay

Any process that modulates the volume of a peroxisome, a small, membrane-bounded organelle that uses dioxygen (O2) to oxidize organic molecules.

Genes annotated directly (3):
- PEX11 (Pex11p): involved in, IDA PMID:20826455
- PEX25 (Pex25p): involved in, IDA PMID:20826455
- PEX27 (Pex27p): involved in, IDA PMID:20826455

Identifier: GO:0044375
Parent terms: is a regulation of cellular component size
